Kinase: GRK5 (G protein-coupled receptor kinase 5)
Species: Homo sapiens
Database: KEA3, PIPs library
Content: binding partners predicted by PIPs

Interacting proteins (29):
- GNA15 (G protein subunit alpha 15)
- PTPRA (protein tyrosine phosphatase receptor type A)
- PARD6A (par-6 family cell polarity regulator alpha)
- LHCGR (luteinizing hormone/choriogonadotropin receptor)
- YWHAB (tyrosine 3-monooxygenase/tryptophan 5-monooxygenase activation protein beta)
- GIT2 (GIT ArfGAP 2)
- CD3G (CD3 gamma subunit of T-cell receptor complex)
- HPN (hepsin)
- CHRM1 (cholinergic receptor muscarinic 1)
- KCNJ1 (potassium inwardly rectifying channel subfamily J member 1)
- NOS2 (nitric oxide synthase 2)
- CHRM5 (cholinergic receptor muscarinic 5)
- IFNA14 (interferon alpha 14)
- PVR (PVR cell adhesion molecule)
- GNA14 (G protein subunit alpha 14)
- NCK1 (NCK adaptor protein 1)
- WIPF1 (WAS/WASL interacting protein family member 1)
- GNAI2 (G protein subunit alpha i2)
- GNAI3 (G protein subunit alpha i3)
- APC (APC regulator of Wnt signaling pathway)
- GNA11 (G protein subunit alpha 11)
- TMPRSS9 (transmembrane serine protease 9)
- MAPK3 (mitogen-activated protein kinase 3)
- NRAS (NRAS proto-oncogene, GTPase)
- GRK4 (G protein-coupled receptor kinase 4)
- CD3E (CD3 epsilon subunit of T-cell receptor complex)
- MAP2K2 (mitogen-activated protein kinase kinase 2)
- MAP2K1 (mitogen-activated protein kinase kinase 1)
- CHRM2 (cholinergic receptor muscarinic 2)
